# chemosensory behavior

Organism: Rattus norvegicus
Source: Gene Ontology annotations
Aspect: biological process
Evidence codes: IBA biological aspect of ancestor; ISO sequence orthology

Behavior that is dependent upon the sensation of chemicals.

Genes annotated directly (4):
- Prkcg (protein kinase C, gamma): acts upstream of or within, ISO
- Scn11a (sodium voltage-gated channel alpha subunit 11): involved in, ISO
- Taar4 (trace amine-associated receptor 4): involved in, IBA
- Mrgprx1 (MAS related GPR family member X1): acts upstream of or within, ISO

Further genes annotated to more specific terms (19):
Adam11 Adcy3 Atp6v1b1 Bbs1 Cfap69 Chd7 Drd4 Gjb4 Grin1 Gucy2d Lmx1a Lmx1b Ntrk1 P2rx3 Scn9a Shank1 Tpbg Ubr3 Wfs1

Identifier: GO:0007635
Synonyms: behavioral response to chemical stimulus; behavioural response to chemical stimulus; chemosensory behaviour
Parent terms: is a behavior; part of response to chemical
Child terms with annotated genes: olfactory behavior (15); behavioral response to chemical pain (5)
